Organism: Homo sapiens
Source: Harmonizome dataset COSMIC Cell Line Gene Mutation Profiles
Set type: cell line
Association: gene-cell line associations by mutation of gene in cell line
Measurement: gene mutation by data aggregation

Genes (637):
A4GNT AASDH ABCA13 ABCA3 ABCA4 ABCA7 ABCB11 ACADS ACTL8 ACTN2 ACTR6 ADAM12 ADAMTS2 ADCY1 ADCY3 ADCYAP1R1 ADGRG7 ADGRL2 ADGRL3 ADGRL4 ADRB1 ADSS1 AGAP2 AGBL5 AHNAK2
AKAP1 AKAP12 AKAP13 AKAP3 AKR7A3 AKR7L AKT1 ALDH1A3 ALDH3A1 ALDH7A1 ALG13 ALK ALOX12 ALS2 ANAPC1 ANGPTL5 ANGPTL6 ANKLE2 ANKRD30B ANKRD36 ANO3 ANTXR1 AP2A1 APBA2 APOBEC3B
APOBEC3F APOBEC3H APOL5 AQP6 ARFGEF3 ARHGAP17 ARHGAP5 ARHGEF2 ASB15 ASB5 ASCC3 ATF6 ATF7IP ATG9B ATP10D ATP13A5 ATP2B2 ATP8B2 ATXN7 AXIN2 B3GAT2 BFSP1 BIRC6 BMP15 BRD8
C1QTNF12 C1QTNF8 C3 CADPS2 CAPS2 CARD6 CARMIL2 CASC3 CASZ1 CBLN3 CCDC144NL CCDC154 CCDC18 CCDC85A CCKBR CD19 CD22 CD44 CDC42BPA CDHR3 CDKN1B CEACAM18 CENPM CEP170 CEPT1
CERS3 CES1 CHD6 CHD9 CHRNB3 CHST4 CHST6 CIT CLDN14 CNGB1 COL11A2 COL15A1 COL4A1 COL4A4 COL4A6 COL5A1 COLEC12 CPNE2 CR1 CR1L CRACD CRLF1 CSF2 CSF3R CSMD3
CSTF2T CTC1 CTNNA2 CTNND1 CUL5 CUX1 CYP21A2 CYP3A43 CYP4A22 CYP4F2 DACT2 DAW1 DCAF6 DCHS2 DCLRE1A DDC DDX12P DDX27 DEF8 DENND4B DEPDC5 DGKI DHCR24 DHX34 DICER1
DIP2B DIS3L2 DISP1 DMD DMGDH DMRTB1 DNAH11 DNAH12 DNAH17 DNAH5 DNAH7 DOCK2 DOCK4 DOCK8 DSC1 DSCAML1 DSG2 DST DTX2 DUSP18 EDC4 EDNRB EEIG1 EIF3H EIF4A2
ELP4 ENC1 ENG ENTHD1 ENTREP1 EP300 EP400 EPDR1 EPHB6 EPHX1 EPPK1 ERG ERP27 ERVW-1 ESCO1 EXOSC10 EYA1 EYA2 EYA4 FAF2 FAM120A FAM120C FAM135B FAM76B FBLN1
FBN2 FBXW10 FCRL1 FEZF1 FH FLAD1 FNBP4 FPGT FPR1 FREM2 FREM3 FUT7 FXYD5 FZD4 GAB2 GARS1 GDAP1L1 GFAP GFRA1 GLI2 GLIPR1 GOLGA6L2 GOLGB1 GPAT4 GPR101
GREB1 GRIK4 GSDME GSTM3 GSTM4 GTF3C1 GTF3C4 H1-5 H2BC5 H4C2 HCN4 HEATR1 HELQ HEPACAM2 HES3 HGF HHIPL2 HIRIP3 HLA-C HLA-DQB1 HLF HORMAD2 HRC HRH3 HRNR
ICAM3 ICE1 IHO1 IPMK IQCC IRAK3 ITGAD ITGB6 ITIH5 ITPR1 JAG2 JAKMIP3 JMJD1C KATNAL1 KBTBD2 KCNK13 KCNT2 KHDRBS2 KIAA1671 KIF14 KIF1B KIF9 KIR3DL1 KIR3DL3 KIRREL2
KLC3 KLHDC8A KMT2A KMT2D KRT7 KRT82 KRTAP10-2 KRTAP10-3 KRTAP5-10 KRTAP5-2 KRTAP9-2 KRTAP9-4 LAMA1 LAMA3 LCMT2 LILRB3 LRCH4 LRP1B LRR1 LRRC31 LRRC41 LRRC53 LRRN3 LTBP2 LYST
MADD MAGEA12 MAK MAMDC4 MAP3K19 MCC MCHR2 MED12L METAP2 METTL27 MGAM MID1IP1 MKRN3 MMP13 MMP16 MORC2 MRGPRD MRGPRF MROH2A MRTFA MTA3 MTG2 MTHFD1L MTMR3 MTMR4
MTPAP MUC17 MUC4 MX1 MYB MYH15 MYH9 MYLK2 MYO10 MYO5C MYOM1 MZF1 NAALAD2 NAALADL2 NADSYN1 NAPSB NARS1 NCAPD3 NCKAP1 NCOA1 NCS1 NDST4 NDUFA2 NEB NECAP1
NEFM NFE2L2 NFIA NFKBIA NID1 NLRC5 NLRP4 NLRP8 NME1-NME2 NME2 NME2P1 NOC4L NOL11 NOMO1 NOTCH2 NPDC1 NR4A1 NRIP1 NRSN1 NT5DC1 NTRK3 NUDT7 NUP153 NUP210 NXPE1
NXPE4 OGDH OLFML2B OR10A6 OR10H4 OR12D2 OR13A1 OR13G1 OR1S2 OR2L2 OR4A15 OR4C6 OR4N2 OR4N5 OR51B2 OR5AU1 OR5H14 OR7D4 OR7G1 OR8J1 OR8K5 ORC1 PASD1 PAX5 PCDH15
PCDHA6 PCDHB11 PCDHB18P PCDHB8 PCDHGA12 PCDHGA4 PCK2 PCSK5 PDCD6IP PDE10A PDE4DIP PES1 PHB1 PHETA1 PHF14 PHF24 PHLDB2 PIEZO2 PIK3R1 PITPNM3 PITX1 PKD1 PKP4 PLA1A PLA2R1
PLCH1 PLCH2 PLEKHG3 PLEKHH1 PLEKHH2 PLTP PLXNA2 PLXNA4 PNMA2 POGZ POLD1 POM121C PPARGC1A PPFIA4 PRAMEF1 PRAMEF12 PRAMEF2 PRB2 PREX2 PRICKLE4 PRR12 PRRC2A PRUNE2 PSMG2 PTF1A
PTPRM PTPRN PTPRT PWP2 PXDNL QRICH2 RAB11FIP1 RAD21L1 RAP1A RAX RBM27 RBM44 RELCH RFX1 RFX2 RFX7 RGPD3 RGS12 RGS2 RLF RNASE4 RNF213 ROR2 RORC RP1
RPGRIP1L RTN4 RUSC2 RYR2 RYR3 SAAL1 SALL1 SAMD9 SARDH SBK2 SBNO1 SCN10A SCN5A SDCCAG8 SEMA6C SENP5 SEPTIN1 SEPTIN7 SERPINA12 SERPINA9 SERTAD4 SH3BP4 SHMT1 SHROOM4 SIPA1L2
SLC15A5 SLC19A2 SLC24A2 SLC25A13 SLC25A19 SLC28A2 SLC2A9 SLC38A11 SLC4A1 SLC5A6 SLFNL1 SMARCD2 SMCHD1 SNCB SNF8 SNTG1 SOCS6 SORCS3 SOX17 SPATA2 SRCIN1 SRRM2 SSC5D SSH3 SSUH2
ST6GALNAC4 STAC2 STING1 STK17B SYCP3 SYMPK SYNE1 SYNE2 SYT7 SYTL2 TAF1L TAF5L TAF6L TCHH TCP10L2 TDRD1 TEKT4 TFDP1 TFPI2 TG TGM4 THADA THSD7A TIMELESS TLL1
TLN2 TLR10 TLR6 TM4SF5 TM9SF4 TMED2 TMEM184C TMPRSS15 TMT1B TNS2 TP53 TP53BP2 TRIM16 TRIM59 TRIO TRPC4 TRPC5 TRPM3 TSC2 TSPAN11 TSPAN8 TTBK1 TTC21A TTC7A TTN
TXNIP UBA3 UBAC2 UBASH3B UBQLNL UBR1 UPK2 USF1 USO1 USP25 USP4 UTRN VIPR2 VKORC1L1 VPS37B VRK3 VWA2 WASHC5 WDR83 WNT5B XIRP1 XPC XYLT1 YBX1 ZBTB4
ZC3H13 ZC3H3 ZCCHC3 ZEB1 ZFHX2 ZFYVE9 ZIK1 ZKSCAN1 ZMYM6 ZNF140 ZNF175 ZNF197 ZNF208 ZNF219 ZNF234 ZNF281 ZNF333 ZNF354A ZNF432 ZNF471 ZNF479 ZNF503-AS2 ZNF528 ZNF543 ZNF552
ZNF613 ZNF625 ZNF681 ZNF687 ZNF708 ZNF746 ZNF766 ZNF8 ZNF84 ZSCAN20 ZSWIM4 ZYG11B

Gene set: KYSE-520
disease: carcinoma, squamous cell (Cell Line Ontology, CLO_0007136)
